# HGC27

Organism: Homo sapiens
Source: Harmonizome dataset CCLE Cell Line Gene CNV Profiles
Set type: cell line
Association: gene-cell line associations by copy number variation of gene across cell lines
Measurement: copy number variation by microarray

This human gastric carcinoma cell line was established by culture of the metastatic lymph node from a gastric cancer patient diagnosed histological as undifferentiated carcinoma. (BRENDA Tissue and Enzyme Source Ontology, BTO_0004828)

High copy number (1004):
EXT1, DSCC1, TAF2, CSMD3, SAMD12-AS1, TNFRSF11B, SAMD12, NSMCE2, MED30, SLC30A8, CCNJ, RNF139, TYW2, NDUFB8, SEC31B, WNT8B, SNORA12, BLOC1S2, CWF19L1, CNNM1, OLMALINC, SCD, NKX2-3, PKD2L1, GOT1,
HIF1AN, ENTPD7, CUTC, COX15, SLC25A28, DERL1, SACK1A-AS1, TBC1D31, ZHX2, ANXA13, KLHL38, NTAQ1, FBXO32, CHUK, CPN1, ERLIN1, ENPP2, MAL2, COLEC10, KCNIP2-AS1, KCNIP2, OGA, FGF8, NPM3, MIR3158-1,
MIR3158-2, POLL, FBXW4, DPCD, BTRC, CCN3, TRIB1, ENTPD1-AS1, FER1L6-AS1, FAM91A1, FER1L6, TMEM65, LINC00964, ZNF572, SQLE, DNMBP-AS1, DNMBP, WASHC5, MTSS1, NDUFB9, TATDN1, MTBP, UTP23, HBM, HBA1,
HBA2, HBQ1, SACK1A, MIR4663, C8orf76, ZHX1, ATAD2, ZHX1-C8orf76, GCFC2, MIR1287, LOXL4, ACTR1A, SLC68A1, NOLC1, PPRC1, HPS6, PITX3, ELOVL3, HAS2-AS1, HAS2, GBF1, NFKB2, PSD, FBXL15, CUEDC2,
C10orf95-AS1, C10orf95, MIR146B, RASGRP3, LDB1, MRPL13, MIR4685, HPS1, PYROXD2, AARD, RAD21, RAD21-AS1, MIR3610, EIF3H, VIPR2, NOMO2, ABCC6P1, CTF1, FBXL19-AS1, BCL7C, MIR762, MIR4519, ORAI3, FBXL19, DEPTOR,
TRPS1, LINC00861, R3HCC1L, SLIT1-AS1, LCOR, LINC00536, SLC6A10P, ARMH3, LBX1-AS1, LBX1, ABCC2, MARVELD1, TP53TG3D, SLF2, KAZALD1, TWNK, MRPL43, SFXN3, MIR608, PDZD7, LZTS2, SEMA4G, TLX1NB, TLX1, SNTB1,
PRSS53, ZNF646, VKORC1, ZNF668, STX4, HSD3B7, STX1B, SETD1A, ANKRD2, C10orf62, FRAT1, GOLGA7B, CRTAC1, ARHGAP19, TRIM8, ARL3, ZNF629, MAP4K3, SUFU, TIPE1, MYDGF, MMS19, UBTD1, ARMC5, ZNF843,
COX6A2, ITGAD, TGFB1I1, SLC5A2, ITGAX, ITGAM, SEMA6B, BCKDK, PYDC1, PRSS8, PYCARD, FUS, AHSP, PRSS36, KAT8, TRIM72, CLUHP3, YBX3P1, RUSF1, KRABD5, ZNF267, FRAT2, AQP7P1, SFRP5, ZFYVE27,
PAX2, COL14A1, PI4K2A, LOC728730, MORN4, HOGA1, PCAT1, WBP1L, SFXN2, LRCH1, NRG1, SLC8A1, THUMPD2, MIR1208, AVPI1, TMEM178A, RRP12, PTGER4P2-CDK2AP2P2, FAM27B, NBDY, FGF7P6, EXOSC1, PGAM1, ZDHHC16, HBZ,
TGFBR1, ALG2, SEC61B, COL15A1, MIR1207, ANP32B, SLC8A1-AS1, GALNT12, ANKS6, OR7E24, ZNF699, ZNF559, ZNF177, ZNF559-ZNF177, OR7D4, ZNF266, OR7D2, ZNF317, OR7G3, OR7G1, OR1M1, OR7G2, MRPL19, PPP3R2, RNF20,
CETN3, C22orf42, TDRD7, TMOD1, HEMGN, TRMO, XPA, NCBP1, ARHGAP19-SLIT1, FOXE1, TRIM14, NANS, LOC286359, SLIT1, TMEM38B, TMEFF1, CAVIN4, MIR1206, NUTM2G, MSANTD3, ANKRD20A1, SLC71A3P, CTSV, GAS2L1P2, PGAP4,
GRIN3A, CLBA1, CDCA4, BAAT, ZNF189, MRPL50, ALDOB, STX17, STX17-AS1, ZNF121, ERP44, ZNF561, ZNF561-AS1, ZNF562, MSANTD3-TMEFF1, SMC2, FMNL2, NUDT14, CCDC180, TSTD2, FKTN, TAL2, LOC642236, ZNF812P, EFCAB11,
TBC1D2, TEX10, ZNF462, CORO2A, PLD4, AHNAK2, LOC100507387, ZNF510, RAD23B, KLF4, MIR1205, LOC100132352, MIR4710, PLPPR1, ZNF560, LOC441454, C9orf152, GPR132, LOC100499484, SUGT1P4-STRA6LP-CCDC180, CEP170B, CYLC2, PALM2AKAP2, CASC8, BTBD6,
VESTAR, INF2, ADSS1, ZBTB42, AKT1, SIVA1, FBXL12, ZNF846, UBL5, PIN1, OR13C4, OR13C8, OR13C3, OR13F1, OR13D1, HABP4, LOC286367, OR13C9, NIPSNAP3A, NIPSNAP3B, JAG2, TDP1, ADAM6, LOC441455, PRXL2C,
GABBR2, S1PR3, ZNF782, LOC100132781, FSD1L, FAM153B, LOC390705, FAM74A4, SPIN1, MIR32, ABITRAM, LOC286238, NXNL2, MIR4289, CRIP1, CRIP2, TEDC1, CKS2, MIR3153, SECISBP2, CTNNAL1, SHC3, C14orf180, TMEM179, PACS2,
LINC00221, MTA1, SPATA31C2, TXNDC8, CDK20, ACTL7B, ACTL7A, ELP1, BRF1, LINC01501, DIRAS2, ZNF426, SEMA4D, MIR4290, LOC286370, PTPN3, POU5F1B, LINC00475, SNORA84, MIR3651, LOC100128076, ZNF367, CDC14B, IARS1, LOC158434,
SHFL, RDH8, COL5A3, C3P1, SPTLC1, OLFM2, HSD17B3, SLC35D2, KCNK13, UNQ6494, GADD45G, TXN, FOXD4L5, FRRS1L, TMEM245, INVS, EPB41L4B, NR4A3, NOL8, TEX22, NFIL3, OMD, LOC100129316, MIR3910-1, MIR3910-2,
AUH, HSDL2, LINC00092, LOC158435, MIR4322, EIF3G, DNMT1, S1PR2, SNORD105, SNORD105B, P2RY11, MRPL4, ICAM1, PPAN-P2RY11, PPAN, ANGPTL6, ICAM5, ICAM4, KIAA1958, ASB13, MIR4670, MPV17L2, RAB3A, IFI30, PIK3R2,
PDE4C, MAST3, ABCA1, CDC37, MIR1181, LRATD2, TMEM121, IQCN, LOC729966, MIR3188, JUND, ZGLP1, FDX2, RAVER1, SALL1, LPAR1, TASOR2, MUSK, HTR2C, HOPX, PGM5P2, TYK2, CNEP1R1, HEATR3, ICAM3,
ERCC6L2-AS1, LOC100507346, LINC00273, SUSD1, SVEP1, ZNG1F, FOXD4L6, LOC100128361, ANKRD19P, BICD2, IPPK, IL12RB1, CYLD, NOD2, SNX20, LOC440896, ANXA2P1, MND1, PVT1, FOXD4L3, GNG10, LSM4, DNAJC25, DNAJC25-GNG10, ZNF536,
OR2K2, TMEM59L, KLHL26, REX1BD, CRLF1, GALK2, LUZP4, RBMXL3, OR13C5, PABPC5, CBLN1, C16orf78, ASPN, MIR4668, ROR2, TMEM131L, OGN, LRRC37A5P, ZNG1E, NLRC4, YIPF4, SLC30A6, MIR3189, ANKRD20A4P, ERCC6L2,
MIR2278, ZNF484, FGD3, NINJ1, SUSD3, COMP, CARD19, WNK2, CRTC1, LRRC25, SSBP4, ISYNA1, NKD1, MIR3074, MIR24-1, MIR27B, MIR23B, GDF15, FBP1, FBP2, MIR1204, MIR4291, SHOC1, SLC5A5, ZNF483,
KCNN1, RPL18A, SNORA68, ARRDC2, FKBP8, UBA52, UGCG, IL13RA2, NWD1, TMEM38A, PDE4A, TENT4B, HAUS8, MAP1S, FCHO1, OR13C2, FAM120AOS, FAM120A2P, PTBP3, N4BP1, ECM2, ZNF728, GTPBP3, ANO8, PGLS,
UNC13A, NIBAN3, SLC27A1, COLGALT1, CCDC124, NUTM2F, ZNF169, FANCC, BARX1, PTPDC1, FAM27C, ADCY7, BRD7, ECPAS, SPATA31C1, PTGR1, NXNL1, TMEM221, MVB12A, BST2, B3GALT5-AS1, PLVAP, KXD1, LRCH2, MYO9B,
FAM120A, ZNF423, SMIM7, PGPEP1, F2RL3, SIN3B, JAK3, INSL3, B3GNT3, DDA1, MRPL34, ANKLE1, ABHD8, ELL, ABCC12, ABCC11, CHERP, CALR3, C19orf44, MIRLET7F1, MIRLET7A1, MIRLET7D, LINC02603, SHLD2P3, SIAH1,
LOC100507577, LONP2, MIR4748, TMED1, MIR199A1, C19orf38, FAM32A, CIB3, UPF1, CERS1, GDF1, NR2F6, OCEL1, USE1, USHBP1, BABAM1, LOC100132077, TIMM29, YIPF2, CARM1, KLF2, PHF2, ILF3-DT, SAMD1, PRKACA,
LOC113230, RLN3, HSH2D, AQP7P3, AP1M1, HNRNPH1, HOMER3, DDX49, COPE, AOPEP, ZNF98, MIR204, GOLGA2P9, ZNF99, ZNF729, SLC71A2, ZNF724, OR10H5, OR10H1, NDUFB7, MIR639, DNAJB1, TECR, MYC, SUGP2,
UCA1, ATG4D, MIR1238, PRDM8, SMC5-DT, MIR638, QTRT1, SLC44A2, ILF3, RAB8A, DNM2, PALM3, ASF1B, IL27RA, CLEC17A, SLC35E1, ZNF91, ZNF492, EPS15L1, ZNF726, PCAT4, LINC00661, CEMIP2, CYP4F24P, SLC25A42,
GIPC1, PTGER1, C9orf57, ARMC6, CYP4F11, LOC641367, ZNF100, ZNF43, ZNF676, CDKN2D, OR10H4, AP1M2, KRI1, CYP4F2, GDA, TPM4, RFX1, DCAF15, OR7C1, ZNF333, SMC5, ZNF208, KLF9, ZNF675, ZNF681,
LPAR2, GMIP, ATP13A1, ZNF682, ELK2AP, SMARCA4, TMEM205, CCDC159, PLPPR2, RAB3D, SWSAP1, ADGRL1, SPC24, LOC100507373, LINC00905, ZNF737, ABHD17B, ZNF90, OR10H3, CYP4F3, SLC44A1, C9orf85, OR7A17, OR7A5, OR7A10,
PODNL1, ZFAND5, ADGRE2, NDUFA13, YJEFN3, CILP2, TSSK6, PBX4, CENPP, ZNF101, RPSA2, TRPM3, PKN1, LOC642929, LDLR, ZNF653, ZNF627, ELOF1, PRKCSH, ODAD3, RGL3, CNN1, ECSIT, ELAVL3, ACP5,
EPOR, LINC00663, ZNF490, TMEM161A, LRP1B, CYP4F8, HAVCR1P1, MIR4522, WSB1, S1PR5, OR10H2, ZNF254, RASEF, SPATA31J1, CC2D1A, RASAL3, CPAMD8, ASB1, TMC1, RFK, RPSAP9, ALDH1A1, ZNF486, C9orf153, BORCS8,
TSPAN16, ANTXR2, BORCS8-MEF2B, MEF2B, ZNF763, MAU2, SUGP1, TM6SF2, HAPLN4, ZNF625, ZNF433, ZNF136, ZNF878, ZNF844, TUT7, ISCA1, MIR548AU, CYP4F22, PGLYRP2, ADGRE5, SNORA79, MCEE, TBC1D3P5, EPHX3, BRD4,
TLE4, IFT54, MIR181D, MIR181C, BRME1, NANOS3, MIR24-2, MIR27A, MIR23AHG, MIR23A, WIZ, MIR1470, AKAP8L, AKAP8, C19orf53, NMRK1, OR7C2, OSTF1, SEL1L, LINC01107, MIR1270, GLIDR, KANK2, ANGPTL8, ZNF714,
ZNF700, UBQLN1, ZNF833P, ZNF441, ZNF823, ZNF439, ZNF69, IDNK, ZNF506, FOXB2, NCAN, NR2C2AP, RFXANK, ZNF788P, ZNF20, ZNF625-ZNF20, ZNF253, ZNF93, ZNF791, ZNF626, GTF2A1, PSAT1, C9orf40, CARNMT1, TLE1,
GCNT1, VPS13A-AS1, AGTPBP1, MRI1, YJU2B, ADGRE3, SLC1A6, ZSWIM4, ZNF826P, PCA3, LOC440173, LOC494127, GAS1, LINC02872, LOC100506834, ZNF257, GATAD2A, VPS13A, CEP128, ZNF564, ZNF44, ZNF85, DOCK6, ZNF430, SYK,
RORB, ZNF491, ZNF440, RAB3C, SPATA7, DAPK1, PRUNE2, SNORD41, FBXW9, DHPS, MAN2B1, WDR83, WDR83OS, TEKTL1, CTSL3P, LOC151174, CTSL, ILKAP, DIO2, TNPO2, GET3, TRIR, KCNK10, ESPNL, DNASE2,
LINC01148, DIO2-AS1, GOLM1, SPATA31D5P, SPATA31D4, SPATA31D3, SPATA31D1, HOOK2, BEST2, GNA14, TTC8, ZNF14, TRPM6, HNRNPK, QNG1, RMI1, MIR7-1, ZNF563, ZNF442, GPR65, HISLA, ZNF431, GKAP1, ZC3H14, MED26,
SCLY, UBE2F-SCLY, NOTCH3, STON2, KLHL30, CTSLP8, LOC392364, SPATA31E1, FRMD3, DDX39A, FLRT2, NAA35, GSTT4, KLF1, FARSA, SYCE2, GCDH, LOC389765, PCSK5, SLC28A3, FLJ20518, MORC4, GADD45GIP1, RAD23A, CALR,
ANXA1, RTBDN, JUNB, MAST1, RNASEH2A, PRDX2, IER2, STX10, NACC1, LYL1, TRMT1, ZNF429, LINC00664, ZNF709, ZNF708, ZNF738, ZNF493, FAM74A3, SPATA31A3, ZNF799, PTPN21, CASP14, PP14571, MIR149, DIAPH2,
HACL2, SYDE1, CEP78, DAND5

Low copy number (1667):
VPS13B, ZNF75D, SHOC2, KPNA7, ZXDA, USP30, LYZL4, SLC25A26, ZNF347, BIRC8, WASF2, FAM90A27P, ZNF845, VN1R2, VN1R4, RSRC1, KCNG2, COG5, LINC00290, KLRB1, MIR548F4, ANKS1B, MIR2053, CMC1, AZI2,
ZNF415, ZNF160, FBN3, FRG1BP, MLLT10P1, NDUFAF2, CRADD, ZNF677, PRKG1, ZNF665, RALGAPA2, ANKRD36, GOLGA6L9, RPS17, EYS, ATAD1, KLHL21, DUSP19, CERS6, LINC00693, GRID2, CFL1P1, CNTN3, CADPS, NOX4,
ZCWPW2, C18orf61, RASA3, GOLGA8T, ABCA12, ITGB3, MAD1L1, NRG3, MXI1, SPRNP1, RPL13AP17, KRT84, PIEZO2, SMIM31, ASXL1, KIF3B, SYCE1, PCLO, WDR88, SGK1, ADCK1, CADM2-AS2, SOX14, CLDN18, DBR1,
A4GNT, FAM86HP, PDE4D, RNF7, GRK7, RASA2, TRIM42, PRR23B, FOXL2NB, FOXL2, PRR23A, MRAS, ESYT3, PISRT1, BPESC1, ATP1B3, PXYLP1, XRN1, ATR, ZNF84, ZNF140, PRR23C, PIK3CB, NME9, ARMC8,
CEP70, MRPS22, COPB2, RBP1, RBP2, SNORA49, LOC100130238, SPIN4, EP400P1, DDX51, GALNT9, NOC4L, DIPK2A, ABCA13, SPSB4, SLC25A36, PAQR9, LOC100507389, TRPC1, LOC100289361, GK5, CHST2, SLC9A9-AS1, AVIL, EEF1AKMT3,
TSFM, METTL1, FAIM, LINC01270, KLLN, LRCOL1, NMNAT3, FOCAD, UCHL5, MACROD2-AS1, MGC2889, PLAAT1, LRRC4C, OR11H1, LINC00977, PLS1, AGAP2, TSPAN31, AGAP2-AS1, CDK4, MARCHF9, B4GALNT1, ARHGEF25, SLC26A10P, DTX3,
MIR26A2, INHBE, ARHGAP9, IL20RB, PLCL1, ZNF696, MAFA, ZFP41, GLI4, FBRSL1, EP400, SFSWAP, MMP17, PUS1, C3orf36, SRPRB, RAN, PTPRD, LYPD2, SLURP1, THEM6, P2RX2, CYP11B1, LY6E, CYP11B2,
LY6S-AS1, LY6E-DT, LY6H, SIAH2, ERICH6, WWTR1-AS1, TSC22D2, SERP1, EIF2A, TM4SF18, TM4SF1, TM4SF4, HLTF, HLTF-AS1, GYG1, HPS3, CP, AGTR1, ASAP1-IT1, OC90, ZNF10, RUVBL1, INHBC, PXN-AS1, U2SURP,
PXN, PLA2G1B, SIRT4, P2RY1, PFN2, LOC646903, RAB7A, LOC653712, PLSCR2, ACAD9, PLSCR4, RPN1, LINC01565, LOC100506844, ATP23, PIP4K2C, DDIT3, DCTN2, MBD6, MARS1, VSTM1, ACKR4, ZNF26, UBA5, NPHP3,
CTDSP2, MSL2, TOP1MT, MIR548AQ, BICDL1, GSDMD, NAPRT, MROH6, SEC61A1, DPF1, ULK1, MCM2, TPRA1, TFPT, CDV3, RYK, BFSP2, TF, STX2, AMOTL2, ANAPC13, MIR4788, TARM1, KY, CEP63,
ANKUB1, COMMD2, MIR937, SCRIB, ARC, GML, PSCA, LOC100288181, LY6K, RPLP0, RAB35, CLRN1, CPA3, GHSR, IFNL1, IFNL2, ACP7, PTEN, ASAP1-IT2, TSLIG3C, SPRED3, RASGRP4, GGN, PSMD8, PLSCR5,
TMEM71, HPYR1, MIR372, MIR373, MIR371B, MIR371A, FHIT, MIR516B1, MIR518A2, MIR517C, MIR522, MIR521-1, MIR519A1, MIR527, MIR520H, MIR516A1, MIR518E, MIR4749, PTOV1, MIR4751, MSI1, ZIC4, ZIC1, SLC35G2, NCK1,
DNAJB8-AS1, DNAJB8, LOC90246, GATA2, ADGRB1, CFAP92, PPP1R14A, SPINT2, OS9, CYP27B1, GLI1, PRPF31, CNOT3, LENG1, MIR1178, PRKAB1, TSEN34, ZNF605, PPP2R3A, PCDH15, RPL6, RHPN1, RHPN1-AS1, ABTB1, GFM1,
LXN, DNAJC13, PODXL2, MLF1, OSCAR, NDUFA3, TRH, KBTBD12, PLOD2, TMCC1-DT, TIGD5, LILRB5, WWTR1, CACNG6, AADACP1, GPR171, ECT2, SUCNR1, CAPN12, IQANK1, B3GALNT1, ARL14, GSDMC, MIR4498, GP9,
SMC4, TRIM59, MIR15B, MIR16-2, SCARNA7, C3orf80, NCEH1, TNFSF10, CCSER1, ZFAT-AS1, IFT80, LILRB1, LILRA2, LILRA1, LILRP2, GMFG, LRFN1, LINC01257, SYCN, NCCRP1, LRIG3, IFNL3, FBXO17, MRPS12, SARS2,
FBXO27, MACROD2, MIR5194, CNBP, KCNK6, YIF1B, C19orf33, CATSPERG, RAB43, RFC5, ISY1, ASTE1, ISY1-RAB43, LGALS7B, LAIR2, KIR3DX1, PEBP1, LAIR1, LILRA4, CDC42EP5, LENG9, TTYH1, LENG8, NLRP12, OAS1,
ZNF268, PTOV1-AS1, CFAP73, SLC8B1, DDX54, RITA1, DRC10, TPCN1, MIR520E, MIR519E, MIR515-1, MIR515-2, MIR523, MIR525, MIR520C, MIR520A, MIR521-2, MIR519D, MIR526A1, MIR524, MIR520F, MIR517A, MIR520B, MIR518C, MIR518B,
MIR518F, MIR526B, MIR1283-1, MIR519C, MIR518D, LHX5, RNF13, MIR518A1, MIR1283-2, MIR519B, MIR3919, IL12A, MIR516B2, MIR526A2, MIR516A2, MIR519A2, SDSL, SDS, COX6A1, TRIAP1, GATC, SRSF9, MIR30D, MIR30B, TBC1D17,
MIR4750, DYNLL1, NRAV, CDCA7L, SIGLEC16, TCTN2, KIF5A, HNRNPA1P10, TMC4, MBOAT7, ACP3, HRK, MIR4472-2, ZNF546, PSMC4, ZNF780A, ZNF780B, DYRK1B, HPSE2, MYADM, DYRK2, NUP210P1, TXNRD3, EEF1D, NAA25,
ERP29, TMEM116, PYCR3, TRAFD1, MIR641, GORASP2, GPR20, GAD1, IGSF10, SLCO2A1, AADACL2, CLRN1-AS1, GPR87, LGALS4, LINC01300, EIF3K, NMD3, SPTSSB, OTOL1, LEUTX, RHO, H1-8, PGAM5, HMCES, COPG1,
EFCC1, KPNA4, CPB1, MIR4530, ZFP36, MED29, PAF1, SAMD4B, SUPT5H, DLL3, TIMM50, PLEKHG2, RPS16, LGALS14, RCN3, HNF1A-AS1, HNF1A, CLC, PAK4, SERTAD1, SERTAD3, LILRB2, MIR4752, ACADS, NFKBIB,
CCER2, HNRNPL, ECH1, RINL, SIRT2, MIR4700, UNC119B, MLEC, MIR1323, MIR498, MIR512-2, MIR512-1, WSB2, LRRC10, CCT2, MIR3913-2, MIR3913-1, PIK3R4, COL6A4P2, PHETA1, VSIG10, OAS3, DTX1, RPH3A, OAS2,
ADM5, CPT1C, MIR5088, PRMT1, BCL2L12, IRF3, PLBD2, FUZ, NOSIP, PRRG2, MED25, SCAF1, SUDS3, RRAS, PRR12, MIR517B, MIR520G, MIR520D, PNKP, HHLA1, RASAL1, LYZ, MIR1279, YEATS4, AKT1S1,
PCOLCE2, POP5, TFDP2, RNF10, MFSD1, PLSCR1, TMCC1, CAND1, NPHP3-AS1, HSPB8, MIR5704, ADAD2, MAP1LC3B2, LINC00173, FBL, ADAM1A, RARRES1, SNORA7B, MBD4, C3orf22, IFT122, CHST13, KLF15, RAP2B, HIPK4,
PRX, PLD3, TOPBP1, CCNP, TTC9B, MIR5186, LINC01124, SP5, CACNG8, MIR935, FZD10, FZD10-AS1, CAMKK2, P2RY13, DENND3, LGALS16, LGALS17A, EID2B, LOC100129935, EID2, SELENOV, LGALS13, CACNG7, LGALS7, ACTN4,
MAP4K1, INPP4B, OPA1-AS1, OPA1, PTPRG, H1-10-AS1, H1-10, MIR548I1, FCGRT, MFN1, GNB4, ZNF639, KCNMB3, OASL, LILRB4, IZUMO2, SLC16A7, SLTM, ZNF808, HECTD4, SNAR-D, SNAR-B2, SNAR-B1, CABP1, TTC28,
MIR4471, NDRG1, PABPC1, DPRX, MUC13, COL6A6, SNORA58, LLPH, MIR150, SNORD32A, SNORD34, SNORD33, RPL13A, RPS11, SNORD35A, SNORD35B, SH2B3, ALKBH2, CUX2, LILRA5, DNAAF11, TSKS, AP2A1, FBXO21, NLRP5,
LOC286094, ATP6V0A2, CPSF6, ZNF473, SMIM17, ZNF470, ZNF71, ZBTB38, COQ5, KHDRBS3, SIGLEC11, LINC00051, LOC100507250, SLC35E3, RAP1B, SNORA70G, PA2G4P4, SSR3, TIPARP-AS1, TIPARP, LINC00881, RPSAP52, HELB, TMEM233, SNX31,
CCNL1, SPRING1, FLJ46066, MCCC1, B3GNT5, LAMP3, SNHG33, ATP11B, TBX3, MAPKAPK5-AS1, LOC100507537, ALDH2, DHX36, ZNF706, SLEAR, NACA4P, XPOT, PLXNA1, TBK1, UROC1, ZXDC, CFAP100, MIR548Z, MIR548C, CFAP210,
PHOSPHO2, LINC02877, ALDH1L1-AS1, PPIG, MAGEF1, MAP3K10, KLHL23, LINC01014, C19orf47, SSB, METTL5, AKT2, ABCC5-AS1, HTR3D, DVL3, ABCF3, EIF2B5, HTR3E, UBR3, LOC100190940, SLC45A4, P2RY14, P2RY12, P2RX4, ZMAT3,
ATF5, ARHGEF26, ATP13A5, ZNF137P, AVPR1A, JRK, SLC33A1, SPPL3, RXYLT1, GCN1, KCNC3, NAPSB, KCNK9, MYH14, USP13, MRPL47, NDUFB5, BLVRB, PLXND1, ROPN1B, LRRC4B, ASPDH, JOSD2, EMC10, NR1H2,
POLD1, GARIN5A, SPIB, NAPSA, SYT3, ZNF701, ARHGEF26-AS1, FBXO43, POLR2K, COX6C, ANKRD46, GALP, YWHAZ, ZNF534, MIR2116, CCNB2, PTPN11, TMBIM4, KCNMB4, NUDT16, LOC339874, NUDT16L2P, ATP2C1, MRPL3, SNX4,
OSBPL11, MIR5092, HEG1, BEST3, FAM86JP, FOXN4, PIWIL1, ALG1L1P, UNG, NOS1, MYL2, VHRT, KCTD10, KICS2, CNOT2, CCDC60, PAH, LINC00485, PLCH1, MIR620, RPS9, ZNF835, ZFP28, GPR149, TMEM132C,
CPM, NUP107, ASCL1, MDM2, PTX3, LEKR1, TMEM263, LINC00880, KCNAB1-AS2, CRY1, APPL2, NOPCHAP1, FLT3LG, RIC8B, PIH1D1, ALDH16A1, MBNL1-AS1, LINC00934, CHFR, ZNF623, ZNF611, ZNF600, SLC66A1LP, ZC3H3, C12orf75,
RNFT2, GNS, MAPKAPK5, TBX5, TBX5-AS1, RPL32P3, RYR1, CHCHD6, CERS6-AS1, SPC25, CAMK2N2, PSMD2, SNORD66, EIF4G1, DHRS9, CHRD, THPO, ALDH1L1-AS2, CLCN2, FAM131A, POLR2H, EPHB3, SLC41A3, KLHL41, BBS5,
FASTKD1, PHOSPHO2-KLHL23, LOC284379, ALG3, VWA5B2, MIR1224, ABCC5, PARL, HTR3C, MIR5002, ANAPC5, SPATA16, ZNF813, KCNMB2, P2RX7, ZNF321P, ZNF320, MAP6D1, GOLGA3, TBC1D30, PTP4A3, ANKLE2, DZIP1L, MGLL, ZNF331,
ACTL6A, C12orf43, ZSCAN5A, MYBPC2, ZSCAN5B, GNPTAB, RNF19A, SPAG1, ZNF787, CCN4, ZNF444, ZNF880, MIR643, ZNF528, GMPS, CYRIB, UMPS, LDHAL6B, IRAK3, RNF111, ZNF610, ZNF148, RORA, C12orf56, MMAB,
UBE3B, SCN7A, B3GALT1, PPP1CC, ZNF667-AS1, ZNF471, ZNF582-DT, ZNF583, ZNF542P, SNRNP35, GIT2, RILPL1, MIR3908, DRAM1, TMED2, DDX55, RILPL2, KMT5A, SYCP3, CCND2, EEFSEC, MSRB3, LINC02389, HCFC2, DKKL1,
SLC17A7, GFY, PTH2, KCNAB1-AS1, MTERF2, TCP11L2, LOC100505978, MISO1, CHRAC1, EFCAB12, FBXW8, DCUN1D1, HVCN1, TCTN1, MME, IFNG, ACAD10, IL26, LINC01465, MIRLET7I, MON2, G6PC2, ALDH1L1, TTC14, SHOX2,
ZNF284, CCDC14, ROPN1, AP2M1, SAXO6, IL22, KLHL24, ANAPC7, PPP2R1A, RAD9B, ARPC3, ZNF836, ZNF616, ATP2A2, GPN3, VPS29, FAM216A, TPM3P9, CLEC11A, IFT81, ZFAT, SLC15A4, C12orf76, ANKRD13A, C19orf81,
TMEM86B, PXMP2, ZNF578, ZNF766, ZNF480, HMGA2, ITGB5, TTC21B-AS1, LOC100506124, TTC21B, SLC12A8, CCDC63, ERVV-2, ERVV-1, MVK, MIR4497, MYLK-AS1, C12orf42, FAM222A, FAM222A-AS1, ZIM2, PEG3-AS1, MIMT1, PEG3, PPP6R1,
HSPBP1, CCDC92, TCHP, ZNF667, ZNF473CR, MIR4304, ARL6IP4, OGFOD2, BRSK1, SPIC, CDK2AP1, MTRFR, WASHC3, LPP-AS2, FLJ42393, EIF2B1, IGF1, ME3, MIR4472-1, PHF20L1, CD37, TEAD2, LEMD3, WIF1, TDG,
HSP90B1, UQCC6, MIR3652, NFYB, GLT8D2, NT5DC3, KASH5, LINC00886, WASHC4, CKAP4, ACAD11, NPHP3-ACAD11, MIR3922, MLXIP, MCF2L2, ZNF784, PPTC7, BRAP, RASSF3, SOX2, ECE2, MORN3, CCDC39, ZNF45, LOC100379224,
ZNF155, ZNF221, ZNF225, TLK1, ZNF224, ZNF230, ZNF234, ZNF112, ZNF235, MED12L, SHANK1, ATP5PF, GABPA, ZNF614, ZNF432, MIR5188, UBC, DHX37, BIRC6, ZNF285, METAP2, HAL, ELK3, RGS22, GPR32,
SNORD88C, ZNF702P, ZNF816, ZNF816-ZNF321P, SLC9A7P1, PTPRH, MIR331, MIR3685, SLA, ZNF222, ZNF223, HAS1, FPR1, RAB3IP, MIR125A, MIR99B, MIRLET7E, SPACA6, SSC5D, SBK2, SBK3, ZNF628, MIR875, MIR599, NAT14,
SHISA7, ISOC2, ZNF865, ZNF524, ZNF579, FIZ1, HSPBAP1, SLC49A4, CD86, LOC100129550, GOLGB1, IQCB1, MIR4774, TRPV4, MIR4789, ZNF664, GLTP, DNAH10, MED13L, TMEM150B, ARL1, PITPNM2, UTP20, LOC100507091, IL11,
KMT5C, COX6B2, GARIN5B, TMEM190, MPHOSPH9, SLC17A8, PMCH, NUP37, MYBPC1, NCR1, PRDM4, ASCL4, PWP1, WSCD2, LOC728739, MIR4324, TMEM207, SLC6A16, RSPH6A, SLC41A2, ORAI1, RFX4, NUAK1, LOC100287944, ALDH1L2,
CCDC106, ZNF581, ZNF580, EPN1, APOE, BCL3, TOMM40, NECTIN2, CEACAM16, DIABLO, B3GNT4, VPS33A, ZNF613, ZNF350, ZNF615, TTTY22, MIR4531, CEACAM19, NOSTRIN, LOC100505715, PSMD9, GALNT3, ZNF226, LINC00578, ZNF227,
ZNF233, DPY19L2, SETD1B, LINC01089, DKFZP434J0226, IGFL2, ZNF765, MIR944, RNF34, VPS8, MDGA2, FTHL17, IGSF23, ZNF175, LINC01530, CEACAM18, SIGLEC8, SIGLEC6, ZNF761, UBE2S, ZNF180, JAM2, SIGLEC9, SIGLEC7, FPR2,
GMNC, SNAR-I, MIR4303, ZNF229, RFLNA, USP44, LTA4H, AACS, CCDC38, SNORD88A, SNORD88B, ACP4, C19orf48P, KLK3, MIR1251, SNAR-F, EPS8L1, TMPO-AS1, LOC643770, DNAAF3, PPP1R12C, SYT5, TMEM14EP, FBXO46, MIR642B,
MIR642A, MIR5700, CEP83-DT, VEPH1, ZNF428, SRRM5, DMWD, ZNF576, CADM4, DMPK, CMKLR1, MIR198, ILDR1, LRRC58, PARP14, DTX3L, PARP15, SLC15A2, RABL3, NDUFB4, HGD, EAF2, STXBP5L, AURKC, ZNF805,
ZNF460, TMEM160, TEX55, STAG1, RPL28, TMEM238, SBNO1, GPR156, LINC00939, GAS2L3, CHPT1, MIR135A2, GTF2H3, CLDN1, CLDN16, IL31, LINC00943, FCAR, U2AF2, GCG, FAP, GCA, DPP4, CBLC, TRAPPC6A,
APOC4-APOC2, RELB, CLASRP, APOC4, APOC1, GEMIN7, APOC1P1, ZNF296, PPP1R37, BCAM, NLRP9, APOC2, BLOC1S3, EXOC3L2, CDK17, BCL7A, SYMPK, NANOS2, ZNF749, ZNF17, VN1R1, FOXA3, ZNF649, HPD, SRGAP1,
ZNF404, MYLK, MIR320E, FKRP, STRN4, RHOF, DNAJC19, USP15, IGFL1, IGFL3, SLC1A5, IRF2BP1, SIGLEC10, LOC100129083, KLK5, MYPOP, SIGLEC17P, KLK8, KLK9, CD33, IGLON5, SIGLECL1, KLK12, KLK10, KLK11,
KLK14, NR1I2, KLK13, CLDND2, C19orf84, VSIG10L, ETFB, NKG7, LIM2, CTU1, AMDHD1, NLRP4, DEPDC4, SCYL2, SPTBN4, CFAP91, HIP1R, HCAR3, HCAR1, DENR, CCDC62, GPR4, TMEM277P, CLIP1-AS1, KLK1,
CLIP1, COX17, UPK1B, B4GALT4, MIR330, EML2-AS1, TMPO, EML2, AADAC, TNNI3, GIPR, SNRPD2, QPCTL, ASAP1, SNORA53, LOC388553, SIX5, KCNN4, IRGC, SMG9, LYPD5, ETHE1, LYPD3, ZNF575, PHLDB3,
PLAUR, IRGQ, PINLYP, ABCB9, AGO2, ZC3H4, KPNA1, WDR5B, FAM162A, MIX23, CSTA, CASR, SCHIP1, NPAS1, ZIM3, ZNF264, DUXA, ARHGAP35, ZNF582, ARGFX, OSTN, PARPBP, NLRP7, KLKP1, KLK4,
TMEM120B, LRRC43, CLPTM1, CIT, SLC38A11, IFIH1, NKPD1, H2BW1, IGFL4, NOVA2, SIGLEC14, PVR, KIR3DL3, ZNF304, PEX5L, TRAPPC2B, ZNF547, ZNF543, ZNF548, ZNF577, ZNF772, CEACAM22P, ZNF283, FXR1, PNMA8B,
PNMA8A, B9D2, EXOSC5, TMEM91, BCKDHA, TGFB1, PRKD2, PTGIR, DACT3, GNG8, DACT3-AS1, SNAR-E, ZNF525, KLK6, KLK7, RAB6B, AP2S1, PPM1H, SNORA70F, ST3GAL1, NLRP13, ZNF841, HCLS1, YEATS2, MROH5,
BLTP3B, SNRPF, VPS37B, MIR4754, VRK3, ZNF497, A1BG-AS1, A1BG, ZNF837, HCAR2, POPDC2, PLA1A, ZCCHC8, PDIA5, LOC100128554, FRS2, IQCJ, SLC25A3, CD200R1, NTN4, KRT19P2, NR2C1, MIR492, NDUFA12, EFR3A,
CEP83, PARP9, ADCY5, SCN3A, USP29, IGSF11-AS1, SRRM4, SCN2A, PYDC2, HGH1, ERCC1, POLR1G, PPM1N, FOSB, RTN2, GSK3B, ZNF83, P3H2, ZNF416, ZNF134, ZNF530, ZIK1, ZNF586, ZNF776, SAE1,
PRG1, TEX101, LINC00944, LOC440117, FKBP1AP1, ZNF256, FPR3, ZNF324B, PPP1R13L, ZNF549, ZNF550, CCDC61, MIR769, PGLYRP1, LOC728554, CYP2S1, PPP5D1P, CYP2A13, PSMD14, AXL, B3GNT8, ERICH4, DMAC2, PRKCG, SCARB1,
RSRC2, CCDC8, GRB14, ZNF468, KDM2B, MROH1, RPS5, LOC646862, ZNF584, ACTR6, GTPBP8, RMP64, CYP2B7P, OR5K4, OR5K1, CLDND1, GPR15, OR5K2, CD80, TMEM39A, TIMMDC1, POGLUT1, ADPRH, TNNT1, VEZT,
ST3GAL6-AS1, ST3GAL6, APAF1, IKBIP, SLC9A9, COBLL1, SCX, SLC52A2, CATSPERQ, FBXL6, SCRT1, ZNF446, MIR939, MIR1234, CCDC50, HSF1, BOP1, DGAT1, STAB2, LYPD4, DMRTC2, ARHGEF1, RPS19, CD79A, RABAC1,
ATP1A3, ZNF34, POLQ, FSTL1, SLC27A5, ZNF8, GP6, UTS2B, TTC41P, VASP, TRPM4, MIR3190, MIR3191, BTNL8, BBC3, ZNF773, ZSCAN4, ZNF211, INAFM1, SCN1A, ZNF671, GPIHBP1, GNG7, IMPG2, ZSCAN22,
CFAP251, SOX2-OT, CEACAM20, ZNF251, PSG3, KCNJ14, CPOX, CYTH2, TMEM108, HNRNPUL1, CCDC97, SENP7, CEACAM8, ABRA, TRHR, DRD3, ZNF80, QTRT2, SIGLEC12, TESC, KNTC1, TMEM74, PPP5C, POP1, RASIP1,
MAMSTR, FUT1, IZUMO1, FGF21, GOLGA2P5, MIR1827, NLRP8, BTNL3, NEDD1, OR5K3, XRCC1, CEACAM6, ZNF419, KLHL6, NTN5, DBP, CA11
